# microtubule depolymerization

Organism: Homo sapiens
Source: Harmonizome dataset GO Biological Process Annotations 2015
Set type: biological process

The removal of tubulin heterodimers from one or both ends of a microtubule. (Gene Ontology, GO_0007019)

Genes (12):
KIF14, KIF18A, KIF18B, KIF19, KIF24, KIF2A, KIF2B, KIF2C, STMN1, STMN3, STMN4, STMND1

Link: http://amigo.geneontology.org/amigo/term/GO:0007019
